Organism: Homo sapiens
Source: ChEA3 tissue library, cervix
Content: genes co-expressed with the factor in samples of this tissue

Co-expressed genes (300):
RP13-228J13.6, MRPS33P2, LRRIQ4, PPP1R2C, ELOCP14, ELOCP7, MRPS21P1, HLA-DRB8, RPL17P3, NDUFA5P12, RP11-665E10.1, ABC7-481722F1.1, RP11-163O19.10, BOLA2P1, CCL17, ERC2, AQP7P2, REG1A, NRBF2P3, GUCA2A, NACAP7, AQP8, RP11-1099M24.7, AC010492.2, RPS17P2,
PDCD5P1, SLC25A5P2, SNRPD2P1, NRBF2P4, GPA33, TLK2P1, RP3-525L6.2, AKR1B10P2, PKD2L1, SLC17A4, TNFRSF10C, ST13P18, ACTN2, TLDC2, RPL12P25, HMGCS2, APOA4, SETP5, DPRXP4, IL2, PRDM9, HEPACAM2, CXCR2P1, RP11-397E7.4, SULT1C4,
TH, HTR1DP1, RP11-621K7.1, APOOL, MTND4LP30, TAGLN2P1, PDCD6IPP1, RP11-432B6.3, RP11-709A23.2, RPL5P4, LAIR2, RP5-966M1.7, RP11-435F13.2, C3orf49, FASLG, FABP1, DTHD1, PTPRN2, RPS26P35, CAPN8, CTD-2015H6.2, RP11-162G10.1, IL22, APOBR, PMS2P9,
RP11-462B18.1, HS3ST1, ADGRG5, TMPRSS13, HMGB1P24, RP11-687F6.4, PRRG3, C1QTNF2, RP11-635N19.2, ACADL, HNRNPCP1, RP11-476B13.2, GPR171, TRBC1, CCDC197, TMEM255A, EEF1A1P8, S100A7A, TBC1D3I, RPL15P18, TMEM121B, RP11-364M6.1, MLANA, CRIPTO3, TBX21,
PCDH15, ZNF812P, NCALD, ACER1, HSP90AA5P, ADORA2A, CA1, XAGE1B, RP11-340I6.6, REG4, ISLR2, GZMA, IGSF11, ADAM1B, GPM6A, IQCF1, ZNF222, IL17A, TIGIT, RP11-305M3.2, IGHVII-20-3, RP11-9D8.1, AOC1, SLAMF6, SLC25A41,
HSPB9, MTND6P9, AC110926.4, RP5-1056L3.3, DMBT1L1, CNPY1, RP11-120B7.1, RP11-229M1.2, ZNF815P, CA6, RP3-476K8.4, SLC9A7P1, RP4-597J3.1, HLA-DOB, RP4-706A16.3, CYP3A43, TMPPE, ITM2A, NAP1L6P, TMEM216, PLAAT3, UBD, ISCA1P1, FUT6, SLC7A9,
DNAJC28, SYNJ1, RPL19P11, RP11-631M6.2, RP11-157G21.2, RPL23AP48, RP11-615I16.1, CCDC126, RP11-475C16.1, CD300LG, RPL15P2, SPRR2D, CD1A, RP11-536C10.1, RP11-466F5.6, RPL7P31, TASP1, RPF2P1, ABCD2, RPS24P13, RPS5P2, RP11-157K17.5, AC008565.1, TMEM163, ST3GAL6,
SV2C, LPAR5, RPL21P127, PLCD1, RPL21P112, RP11-69L16.5, RPL21P18, SLITRK2, RPL36AP13, FGF22, ICOS, RPL21P44, XKR6, FABP4, GMFB, RP11-99A14.1, RD3, CTC-484M2.1, DEFA1, CTD-2301A4.3, RP11-45P15.2, EML5, AC009950.1, MAS1, CCDC159,
GGTA1P, TDP2, CTC-498M16.3, SIGLEC14, BLOC1S2, ASB4, RPS6P25, GALNT13, PRPSAP1, RP11-140L24.3, TLR5, CTB-47B8.1, SIGLEC11, RPS15AP40, RPL34P27, RP11-235E17.2, BATF3, SNRNP27, TMIGD3, HTR3B, ILDR2, CHRNA6, MYD88, ITGA10, NCF4,
AC016712.1, RP13-130D24.1, CD1B, AC019181.3, CTC-398G3.2, LRRC34, ZNF880, NCF1, SLC15A3, JCHAIN, ZNF396, RP11-80H18.3, ITIH4, TRAT1, SIRPG, ZNF273, CPXM2, KIF9, CYP2R1, LGALS4, CHST9, CEACAM8, RP11-492D6.3, RP11-608O8.2, RASGRP4,
CD2, RP5-859M6.1, GSAP, HMGN2P46, CARD17P, ZNF366, BID, OSCP1, RABGEF1, RP11-694O4.1, GRAMD2A, RPL23AP43, IL1R2, AC092570.3, RP11-106M7.4, HTN3, CCR6, RP11-526A4.1, PIWIL2, CXCR6, RPS17P5, RAMAC, CNOT6L, STARD3NL, SYNPO2L,
EIF2S2P5, SLC19A4P, SHROOM4, RGS10, CIBAR1P2, RP11-215A21.2, INMT, RPS6P20, RPL24P8, TLR10, CHIT1, SLC36A4, ORM1, LRP12, EXOC3L2, DKK2, RP11-175B9.3, SUCNR1, CTD-2206N4.4, CSF2, ZNF467, RPS4XP16, RP11-134K1.2, ARMCX7P, FLI1

Transcription factor: ZMAT1 (zinc finger matrin-type 1)
